Organism: Homo sapiens
Source: Enrichr library DisGeNET
Set type: genes associated with a disease
Resource: https://www.disgenet.org

Genes (14):
SDS, ANTXR2, AGT, GOT2, SLC35F3, APOE, ADD1, REN, PTGIS, ACE, SARDH, PPARG, SDHB, ELN

Gene set: Systolic hypertension
